oxidoreductase activity, acting on the aldehyde or oxo group of donors, NAD or NADP as acceptor
Escherichia coli K-12, Gene Ontology annotations

Catalysis of an oxidation-reduction (redox) reaction in which an aldehyde or ketone (oxo) group acts as a hydrogen or electron donor and reduces NAD or NADP.

Identifier: GO:0016620
Parent terms: is a oxidoreductase activity, acting on the aldehyde or oxo group of donors
Child terms with annotated genes: N-acetyl-gamma-glutamyl-phosphate reductase (NADP+) activity (1); aldehyde dehydrogenase [NAD(P)+] activity (13); aspartate-semialdehyde dehydrogenase (NADP+) activity (2); glutamate-5-semialdehyde dehydrogenase (NADP+) activity (1); acetaldehyde dehydrogenase (acetylating, NAD+) activity (3); glutamyl-tRNA reductase (NADP+) activity (2); succinate-semialdehyde dehydrogenase [NAD(P)+] activity (5); glyceraldehyde-3-phosphate dehydrogenase (phosphorylating, [NAD(P)+] ) activity (2); erythrose-4-phosphate dehydrogenase (NAD+) activity (1)
Aspect: molecular function
Evidence codes: IEA electronic annotation

Genes annotated directly: enables, IEA (13):
- argC (N-acetylglutamylphosphate reductase)
- asd (aspartate-semialdehyde dehydrogenase)
- astD (aldehyde dehydrogenase)
- betB (betaine aldehyde dehydrogenase)
- epd (D-erythrose-4-phosphate dehydrogenase)
- eutE (acetaldehyde dehydrogenase (acetylating) EutE)
- feaB (phenylacetaldehyde dehydrogenase)
- gabD (succinate-semialdehyde dehydrogenase (NADP(+)) GabD)
- gapA (glyceraldehyde-3-phosphate dehydrogenase A)
- mhpF (acetaldehyde dehydrogenase (acetylating) MhpF)
- sad (succinate semialdehyde dehydrogenase (NAD(P)(+)) Sad)
- usg (putative semialdehyde dehydrogenase Usg)
- yraR (putative nucleoside-diphosphate-sugar epimerase)

Further genes annotated to more specific terms (11):
- puuC (gamma-glutamyl-gamma-aminobutyraldehyde dehydrogenase)
- betA (choline dehydrogenase)
- patD (gamma-aminobutyraldehyde dehydrogenase)
- aldA (aldehyde dehydrogenase A)
- hemA (glutamyl-tRNA reductase)
- yfdG (putative bactoprenol-linked glucose translocase)
- putA (fused DNA-binding transcriptional repressor/proline dehydrogenase/1-pyrroline-5-carboxylate dehydrogenase PutA)
- adhE (fused acetaldehyde-CoA dehydrogenase and Fe-dependent alcohol dehydrogenasealdehyde/alcohol dehydrogenase AdhE)
- proA (glutamate-5-semialdehyde dehydrogenase)
- yeeZ (putative epimerase YeeZ)
- aldB (aldehyde dehydrogenase B)
